hypoplastic or aplastic tibia with polydactyly
Homo sapiens, Rat Genome Database disease ontology annotations

A syndrome characterized by preaxial polydactyly of the hands and feet and hypoplasia or aplasia of the tibia that has material basis in heterozygous mutation in the SHH regulatory region (ZRS) located in intron 5 of the LMBR1 gene on chromosome 7q36.3.

Identifier: DOID:0111564
Synonyms: absence of tibia with polydactyly; absent tibia-polydactyly syndrome; hypoplasia of tibia with polydactyly; hypoplasia or aplasia of tibia with polydactyly; hypoplastic tibiae-postaxial polydactyly syndrome; polydactyly with absent tibia
Parent terms: is a autosomal dominant disease; is a polydactyly; is a syndrome; is a Ectromelia; is a Absence of Tibia
Evidence codes: IAGP association of genotype and phenotype

Genes annotated directly (2):
- LMBR1 (limb development membrane protein 1): IAGP from ClinVar; IAGP from OMIM; IAGP from ClinVar PMID:25741868
- SHH (sonic hedgehog signaling molecule): IAGP PMID:19847792
